Organism: Rattus norvegicus
Source: Alliance of Genome Resources disease annotations
Evidence codes: IEA electronic annotation

Associated genes (1):
- Glra1 (glycine receptor, alpha 1): implicated via orthology, IEA based on Glra1 (Mmu), glra1 (Dre)

Further genes annotated to more specific terms (7):
- Arhgef9 (Cdc42 guanine nucleotide exchange factor 9)
- Atad1 (ATPase family, AAA domain containing 1)
- Gad2 (glutamate decarboxylase 2)
- Glrb (glycine receptor, beta)
- Hsd17b4 (hydroxysteroid (17-beta) dehydrogenase 4)
- Slc6a5 (solute carrier family 6 member 5)
- Trak1 (trafficking kinesin protein 1)

Disease: hyperekplexia
A nervous system disease characterized by an exaggerated startle response to sudden, unexpected auditory or tactile stimuli and hypertonia.
Identifier: DOID:0060695
Synonyms: congenital stiff man syndrome; exagerrated startle reflex; exaggerated startle reaction; hyperekplexias; Kok disease; startle disease
Parent terms: is a central nervous system disease; is a Muscle Rigidity
Child terms with annotated genes: hyperekplexia 1 (1); hyperekplexia 2 (1); hyperekplexia 3 (1); developmental and epileptic encephalopathy 8 (1); hyperekplexia 4 (1); Stiff-Person syndrome (3)
